urinary system (part 2 of 2)
Xenopus laevis, Alliance of Genome Resources curated wild-type expression

Anatomical system that has as its parts the organs concerned with the production and excretion of urine.

Identifier: XAO:0000143
Parent terms: is a anatomical system; part of urogenital system

Genes expressed here, continued:
- irx1.L: (NF stage 33 and 34 to 35/36, RNA in situ) PMID:23362348; (NF stage 35 and 36, RNA in situ) PMID:17875669; 2 more
- irx2.L: (NF stage 35 and 36, RNA in situ) PMID:17875669; (NF stage 33 and 34 to 35/36, RNA in situ) PMID:23362348; 1 more
- irx3.L: (NF stage 35 and 36 to 37/38, RNA in situ) PMID:18715948; (NF stage 33 and 34 to 35/36, RNA in situ) PMID:23362348; 5 more
- itga6.L: (NF stage 32, RNA in situ) PMID:8756298
- itgb1.S: (NF stage 40, RNA in situ) PMID:20431116
- jag1.L: (NF stage 33 and 34, RNA in situ) PMID:12454931; (NF stage 32 to 35/36, RNA in situ) PMID:12454931; 3 more
- jmjd6.L: (NF stage 28, RNA in situ) PMID:26157142
- kansl2.S: (NF stage 29 and 30, RNA in situ) PMID:15893974
- kcne1.L (potassium channel, voltage gated subfamily E regulatory beta subunit 1 L homeolog): (NF stage 28, RNA in situ) PMID:18931301; (NF stage 28 to 35/36, RNA in situ) PMID:18931301
- kcnip1.L: (NF stage 1 to 35/36, RNA in situ) PMID:25499267
- kcnj1.L: (NF stage 35 and 36, RNA in situ) PMID:18492243; (NF stage 39, RNA in situ) PMID:19906860; 2 more
- kctd15.L: (NF stage 25, RNA in situ) PMID:22811273
- kdr.L: (NF stage 32, RNA in situ) PMID:9286596; (NF stage 33 and 34, RNA in situ) PMID:9286596
- khsrp.L: (NF stage 24 to 66, RNA in situ) PMID:16527256
- kirrel1.L: (NF stage 35 and 36, RNA in situ) PMID:20431116
- klf15.L: (NF stage 35 and 36, RNA in situ) PMID:26198170; (NF stage 39, RNA in situ) PMID:26198170
- lamb1.S: (NF stage 32, RNA in situ) PMID:21526205
- large1.L: (NF stage 28, RNA in situ) PMID:19793890
- ldb1.L: (NF stage 35 and 36, RNA in situ) PMID:18687324; (NF stage 40, RNA in situ) PMID:18687324
- lef1.L: (NF stage 33 and 34 to 35/36, RNA in situ) PMID:25156440
- lfng.L: (NF stage 29 and 30, RNA in situ) PMID:9533951; (NF stage 29 and 30, RNA in situ) PMID:12967562
- lgals9.L: (NF stage 27 to 31, RNA in situ) PMID:22826267
- lhx1.L (LIM homeobox 1 L homeolog): (NF stage 31 to 39, RNA in situ) PMID:19906860; (NF stage 37 and 38, RNA in situ) PMID:22719994; 26 more
- lifr.L: (NF stage 35 and 36 to 37/38, RNA in situ) PMID:30578761
- lmx1b.S: (NF stage 32, RNA in situ) PMID:12755330; (NF stage 39, RNA in situ) PMID:12755330; 3 more
- LOC108705066: (NF stage 33 and 34, RNA in situ) PMID:10603345
- lrp2.L: (NF stage 25, RNA in situ) PMID:33500317
- lrpap1.L: (NF stage 31, RNA in situ) PMID:29877571; (NF stage 35 and 36, RNA in situ) PMID:29877571
- lrrc8a.L: (NF stage 33 and 34, RNA in situ) PMID:21282601
- lyn.L: (NF stage 28 to 31, RNA in situ) PMID:19123139
- lzts2.S: (NF stage 27, RNA in situ) PMID:21445960; (NF stage 32, RNA in situ) PMID:21445960; 1 more
- mafb.S (v-maf avian musculoaponeurotic fibrosarcoma oncogene homolog B S homeolog): (NF stage 33 and 34, RNA in situ) PMID:11231068; (NF stage 35 and 36, RNA in situ) PMID:20431116; 1 more
- map3k10.L: (NF stage 28 to 37/38, RNA in situ) PMID:12591241; (NF stage 32 to 37/38, RNA in situ) PMID:12591241
- map3k20.L (mitogen-activated protein kinase kinase kinase 20 L homeolog): (NF stage 41, RNA in situ) PMID:22764049; (NF stage 37 and 38, RNA in situ) PMID:22764049
- mapk15.L: (NF stage 33 and 34, RNA in situ) PMID:25823377
- mapk6.L (mitogen-activated protein kinase 6 L homeolog): (NF stage 33 and 34, RNA in situ) PMID:29674317; (NF stage 25 to 33/34, RNA in situ) PMID:29674317; 1 more
- marcksl1.L: (NF stage 33 and 34, RNA in situ) PMID:11732841
- mcc.L (mutated in colorectal cancers L homeolog): (NF stage 35 and 36, RNA in situ) PMID:25183869
- mecom.L: (NF stage 22, RNA in situ) PMID:15905132; (NF stage 33 and 34 to 35/36, RNA in situ) PMID:23362348; 9 more
- med27.L: (NF stage 29 and 30, RNA in situ) PMID:12112470
- mid1.L: (NF stage 33 and 34, RNA in situ) PMID:27555585; (NF stage 32, RNA in situ) PMID:27555585; 1 more
- mief1.S (mitochondrial elongation factor 1 S homeolog): (NF stage 32, RNA in situ) PMID:24155242; (NF stage 35 and 36 to 37/38, RNA in situ) PMID:24155242
- mig30.L: (NF stage 39, RNA in situ) PMID:16894599
- mkln1.L: (NF stage 33 and 34, RNA in situ) PMID:35543155
- mlec.S: (NF stage 32, RNA in situ) PMID:18524852
- mmp11.L: (NF stage 33 and 34 to 35/36, RNA in situ) PMID:11128570; (NF stage 32, RNA in situ) PMID:11357192
- mt4.L: (NF stage 66, RNA in situ) PMID:10610032; (NF stage 37 and 38, RNA in situ) PMID:10610032
- mtor.L: (NF stage 37 and 38, RNA in situ) PMID:24733901; (NF stage 35 and 36, RNA in situ) PMID:24733901
- mxd3.L: (NF stage 29 and 30, RNA in situ) PMID:15973701
- mxd4.S: (NF stage 29 and 30, RNA in situ) PMID:10373021
- mycn.S: (NF stage 31, RNA in situ) PMID:21205791
- myf5.L: (NF stage 31 to 32, RNA in situ) PMID:20209434
- myh9.L: (NF stage 28, RNA in situ) PMID:15977180
- n4bp3.L: (NF stage 35 and 36, RNA in situ) PMID:28104388; (NF stage 32, RNA in situ) PMID:28104388; 1 more
- n4bp3.S: (NF stage 32, RNA in situ) PMID:24044555; (NF stage 33 and 34, RNA in situ) PMID:24044555
- nckipsd.L: (NF stage 39, RNA in situ) PMID:12915320
- ncoa2.S: (NF stage 35 and 36, RNA in situ) PMID:10704837
- neb.L: (NF stage 15 to 43, RNA in situ) PMID:12729758
- nek2l.S: (NF stage 33 and 34, RNA in situ) PMID:21282601
- nemp1.S (nuclear envelope integral membrane protein 1 S homeolog): (NF stage 28, RNA in situ) PMID:19167377
- nf2.S: (NF stage 40, RNA in situ) PMID:26344136
- nfya.S: (NF stage 24 to 42, RNA in situ) PMID:25403746
- nipsnap1.L (nipsnap homolog 1 L homeolog): (NF stage 35 and 36, RNA in situ) PMID:21896182; (NF stage 32, RNA in situ) PMID:21896182
- noct.L: (NF stage 39, RNA in situ) PMID:18716681; (NF stage 28, RNA in situ) PMID:18716681
- nop14.L: (NF stage 35 and 36 to 37/38, RNA in situ) PMID:24155242; (NF stage 32, RNA in situ) PMID:24155242
- notch1.S: (NF stage 32 to 35/36, RNA in situ) PMID:12454931; (NF stage 29 and 30, RNA in situ) PMID:12967562
- notum.L: (NF stage 35 and 36, RNA in situ) PMID:25771893
- nphs1.S: (NF stage 31, RNA in situ) PMID:15895368; (NF stage 26 to 39, RNA in situ) PMID:15895368; 20 more
- nphs2.L: (NF stage 45 to 46, RNA in situ) PMID:30616715; (NF stage 35 and 36, RNA in situ) PMID:20431116
- nr2f5.S: (NF stage 31, RNA in situ) PMID:8652410
- nrp1.L (neuropilin 1 L homeolog): (NF stage 32, RNA in situ) PMID:21526205; (NF stage 24 to 33/34, RNA in situ) PMID:25403746
- nubp1.L (nucleotide binding protein 1 L homeolog): (NF stage 29 and 30, RNA in situ) PMID:23685253
- nucleolin.L (nucleolin multifunctional protein L homeolog): (NF stage 25, RNA in situ) PMID:35041640; (NF stage 32, RNA in situ) PMID:35041640
- nup188.S: (NF stage 33 and 34, RNA in situ) PMID:21282601
- odad4.L: (NF stage 35 and 36, RNA in situ) PMID:22227339
- osgep.L: (NF stage 35 and 36, RNA in situ) PMID:34619372
- osr1.L: (NF stage 45 to 46, RNA in situ) PMID:30616715
- osr2.L: (NF stage 45 to 46, RNA in situ) PMID:30616715; (NF stage 41 to 42, RNA in situ) PMID:30616715
- osr2.S: (NF stage 33 and 34 to 35/36, RNA in situ) PMID:22791896; (NF stage 17, RNA in situ) PMID:18614163
- oxsr1.S: (NF stage 33 and 34 to 35/36, RNA in situ) PMID:22791896
- pard6b.S: (NF stage 28, RNA in situ) PMID:10704862
- park7.L (parkinson protein 7 L homeolog): (adult frog stage, RNA in situ) PMID:12128062
- pax2.L: (NF stage 33 and 34 to 35/36, RNA in situ) PMID:25446030; (NF stage 33 and 34 to 35/36, RNA in situ) PMID:23362348; 44 more
- pax3.S (paired box 3 S homeolog): (NF stage 28, RNA in situ) PMID:19123125; (NF stage 32 to 33/34, RNA in situ) PMID:15223346
- pax8.L: (NF stage 37 and 38, RNA in situ) PMID:26934292; (NF stage 35 and 36, RNA in situ) PMID:17521625; 32 more
- pcbd1.L: (NF stage 37 and 38, RNA in situ) PMID:7743933
- pcdh1.L (protocadherin 1 L homeolog): (NF stage 28, RNA in situ) PMID:11944936
- pcna.S: (NF stage 37 and 38, RNA in situ) PMID:25496965
- pcsk5.S: (NF stage 35 and 36, RNA in situ) PMID:15844195; (NF stage 28 to 29/30, RNA in situ) PMID:15844195
- pdzk1ip1.L: (NF stage 33 and 34, RNA in situ) PMID:28827763
- pdzk1ip1.S: (NF stage 37 and 38, RNA in situ) PMID:19909807; (NF stage 32, RNA in situ) PMID:19909807; 1 more
- pdzrn3.L: (NF stage 33 and 34, RNA in situ) PMID:26934292; (NF stage 37 and 38, RNA in situ) PMID:26934292; 1 more
- per1.L: (NF stage 37 and 38, RNA in situ) PMID:18716681
- pes1.S: (NF stage 29 and 30, RNA in situ) PMID:20503379
- pfdn6.L: (NF stage 33 and 34, RNA in situ) PMID:26009237
- pfdn6.S: (NF stage 27 to 29/30, RNA in situ) PMID:26009237
- pfkfb1.S: (NF stage 40, RNA in situ) PMID:23623824
- pfkfb2.L: (NF stage 40, RNA in situ) PMID:23623824
- phf20l1.L: (NF stage 28, RNA in situ) PMID:18472403
- pkd1.L: (NF stage 1 to 66, RNA in situ) PMID:15996834; (NF stage 66, RNA in situ) PMID:15996834
- pkd1l2.L: (NF stage 39, RNA in situ) PMID:20215348
- pkd2.L: (NF stage 35 and 36, RNA in situ) PMID:30428378
- plk2.S: (NF stage 29 and 30, RNA in situ) PMID:16278889
- plxna1.L: (NF stage 28, RNA in situ) PMID:20946874
- pou3f3.L: (NF stage 29 and 30, RNA in situ) PMID:29877572; (NF stage 33 and 34, RNA in situ) PMID:29877572; 1 more
- pou3f3.S: (NF stage 33 and 34, RNA in situ) PMID:25446275
- pou3f4.L: (NF stage 35 and 36, RNA in situ) PMID:20668882; (NF stage 39, RNA in situ) PMID:29877572; 2 more
- ppan.L: (NF stage 35 and 36, RNA in situ) PMID:21558383; (NF stage 28, RNA in situ) PMID:21558383
- pphln1.L: (NF stage 33 and 34, RNA in situ) PMID:29158442
- ppia.L: (NF stage 26 to 39, RNA in situ) PMID:15533818
- ppm1d.L: (NF stage 26 to 32, RNA in situ) PMID:28634230
- pqbp1.L: (NF stage 32, RNA in situ) PMID:25209246
- prc1.S: (NF stage 27 to 29/30, RNA in situ) PMID:18207743; (NF stage 27, RNA in situ) PMID:18207743
- prdm15.L: (NF stage 33 and 34, RNA in situ) PMID:33593823
- prdm16.S: (NF stage 32, RNA in situ) PMID:16574097
- prdx1.L: (NF stage 29 and 30, RNA in situ) PMID:30191719; (NF stage 33 and 34, RNA in situ) PMID:28827763
- prdx1.S: (NF stage 40 to 41, RNA in situ) PMID:21920462; (NF stage 35 and 36 to 37/38, RNA in situ) PMID:21920462; 2 more
- prdx2.L: (NF stage 40 to 41, RNA in situ) PMID:21920462
- prdx3.L: (NF stage 29 and 30, RNA in situ) PMID:30191719
- prdx3.S: (NF stage 35 and 36 to 37/38, RNA in situ) PMID:21920462; (NF stage 40 to 41, RNA in situ) PMID:21920462; 1 more
- prdx5.L: (NF stage 29 and 30, RNA in situ) PMID:30191719; (NF stage 33 and 34, RNA in situ) PMID:21920462; 3 more
- prdx6.S: (NF stage 40 to 41, RNA in situ) PMID:21920462; (NF stage 35 and 36 to 37/38, RNA in situ) PMID:21920462; 1 more
- prickle1.S: (NF stage 29 and 30, RNA in situ) PMID:12128221; (NF stage 25, RNA in situ) PMID:22028899; 1 more
- prkcsh.L: (NF stage 28, RNA in situ) PMID:26671672; (NF stage 28 to 35/36, RNA in situ) PMID:26671672
- prkd1.L: (NF stage 10 to 33/34, RNA in situ) PMID:30171710; (NF stage 29 and 30, RNA in situ) PMID:15893974
- prkd1.S (protein kinase D1 S homeolog): (NF stage 40, RNA in situ) PMID:15763213
- prlr.L: (NF stage 56, RNA in situ) PMID:10830440; (NF stage 59 to 60, RNA in situ) PMID:10830440; 2 more
- prmt7.L: (NF stage 33 and 34, RNA in situ) PMID:30127333
- prox1.L: (NF stage 32 to 33/34, RNA in situ) PMID:20116373
- prpsap2.S: (NF stage 33 and 34, RNA in situ) PMID:29158442
- prrx1.S: (NF stage 35 and 36, RNA in situ) PMID:9563915
- psen2.L: (adult frog stage, RNA in situ) PMID:9070286
- ptch1.S: (NF stage 26 to 31, RNA in situ) PMID:11044611
- ptpn13.L: (NF stage 26 to 29/30, RNA in situ) PMID:16086323
- ptpru.L: (NF stage 35 and 36, RNA in situ) PMID:20431116
- rad54l.S: (NF stage 28 to 35/36, RNA in situ) PMID:14729263
- rad54l2.L (RAD54 like 2 L homeolog): (NF stage 28 to 35/36, RNA in situ) PMID:14729263
- rai1.S: (NF stage 33 and 34, RNA in situ) PMID:24878353
- ranbp1.S: (NF stage 28, RNA in situ) PMID:10906471
- rap1gds1.L: (adult frog stage, RNA in situ) PMID:9753634
- rarg.S: (NF stage 35 and 36, RNA in situ) PMID:12676320; (NF stage 29 and 30 to 32, RNA in situ) PMID:16839186
- ras-dva1.L: (NF stage 46, RNA in situ) PMID:21056124
- rbm38.L: (NF stage 32, RNA in situ) PMID:14736748
- rbpms2.L: (NF stage 28, RNA in situ) PMID:10096065; (NF stage 33 and 34 to 35/36, RNA in situ) PMID:29518376; 3 more
- rdh10.L (retinol dehydrogenase 10 L homeolog): (NF stage 35 and 36, RNA in situ) PMID:20563993; (NF stage 35 and 36, RNA in situ) PMID:27320915; 1 more
- reep4.S: (NF stage 29 and 30, RNA in situ) PMID:19123125
- ret.S: (NF stage 35 and 36, RNA in situ) PMID:16574097; (NF stage 28, RNA in situ) PMID:9891877
- rfx2.S: (NF stage 28, RNA in situ) PMID:22227339; (NF stage 26, RNA in situ) PMID:22227339
- rfx3.S: (NF stage 26, RNA in situ) PMID:22227339
- rgn.L: (NF stage 35 and 36, RNA in situ) PMID:16574097; (NF stage 35 and 36, RNA in situ) PMID:26335666; 15 more
- rhcg.S: (NF stage 35 and 36, RNA in situ) PMID:18492243
- rhoc.L: (NF stage 29 and 30, RNA in situ) PMID:15763213
- ripply3.S: (NF stage 26, RNA in situ) PMID:22354841; (NF stage 32, RNA in situ) PMID:22354841
- rmnd5a.L: (NF stage 33 and 34, RNA in situ) PMID:25793641; (NF stage 33 and 34, RNA in situ) PMID:35543155
- rnf128.L: (NF stage 39, RNA in situ) PMID:12435366
- rp2.S: (NF stage 24 to 33/34, RNA in situ) PMID:25403746
- rpf2.S (ribosome production factor 2 homolog S homeolog): (NF stage 33 and 34 to 35/36, RNA in situ) PMID:15254896
- rps3.L: (NF stage 25 to 32, RNA in situ) PMID:9375795; (NF stage 35 and 36, RNA in situ) PMID:9375795; 1 more
- rps3a.S: (NF stage 29 and 30, RNA in situ) PMID:10906471
- rspo2.L: (NF stage 29 and 30, RNA in situ) PMID:15469841
- ryk.S: (NF stage 35 and 36, RNA in situ) PMID:22028899
- sall1.L: (NF stage 26, RNA in situ) PMID:27820600
- sall1.S (spalt-like transcription factor 1 S homeolog): (NF stage 37 and 38, RNA in situ) PMID:10535314
- sall3.L: (NF stage 32, RNA in situ) PMID:19595764; (NF stage 35 and 36, RNA in situ) PMID:19595764; 1 more
- satb2.S: (NF stage 35 and 36, RNA in situ) PMID:25446275
- schip1.S: (NF stage 28 to 32, RNA in situ) PMID:19793890
- scnn1d.L: (adult frog stage, RNA in situ) PMID:12764146
- scp2.L: (NF stage 28, RNA in situ) PMID:25127994; (NF stage 45, RNA in situ) PMID:25127994; 2 more
- sdc2.L: (NF stage 33 and 34, RNA in situ) PMID:8951790; (NF stage 28, RNA in situ) PMID:8951790
- sdha.L: (NF stage 29 and 30, RNA in situ) PMID:15763213
- sec61g.L: (NF stage 28 to 32, RNA in situ) PMID:19793890
- sema4b.S: (NF stage 26, RNA in situ) PMID:18985750
- sema4g.S: (NF stage 28 to 32, RNA in situ) PMID:18985750
- sema5b.S: (NF stage 37 and 38, RNA in situ) PMID:18985750; (NF stage 32, RNA in situ) PMID:18985750; 1 more
- sema6d.L: (NF stage 31, RNA in situ) PMID:16281171
- septin5.S (septin 5 S homeolog): (NF stage 24 to 33/34, RNA in situ) PMID:25403746
- setdb1.L (SET domain bifurcated 1 L homeolog): (NF stage 26 to 32, RNA in situ) PMID:28634230
- sfxn1.L: (NF stage 42, RNA in situ) PMID:20737508; (NF stage 28 to 37/38, RNA in situ) PMID:20737508
- sfxn3.L: (NF stage 22 to 44, RNA in situ) PMID:20737508; (NF stage 39, RNA in situ) PMID:20737508
- sfxn4.L: (NF stage 40, RNA in situ) PMID:20737508
- sh3bp5l.L: (adult frog stage, RNA in situ) PMID:17981148
- sh3rf1.S: (NF stage 22 to 66, RNA in situ) PMID:16125690
- shank1.L: (NF stage 32, RNA in situ) PMID:21445960
- shank2.L: (NF stage 35 and 36, RNA in situ) PMID:21445960; (NF stage 40, RNA in situ) PMID:21445960; 2 more
- shroom1.L: (NF stage 25, RNA in situ) PMID:19384856; (NF stage 29 and 30, RNA in situ) PMID:19384856
- shroom2.L: (NF stage 29 and 30, RNA in situ) PMID:19384856
- sipa1l3.L: (NF stage 37 and 38, RNA in situ) PMID:27993984; (NF stage 29 and 30, RNA in situ) PMID:27993984; 1 more
- six2.L: (NF stage 39, RNA in situ) PMID:11231090; (NF stage 35 and 36, RNA in situ) PMID:11231090
- six2.S: (NF stage 35 and 36, RNA in situ) PMID:11231090; (NF stage 39, RNA in situ) PMID:11231090
- skp1.L (S-phase kinase-associated protein 1 L homeolog): (NF stage 29 and 30, RNA in situ) PMID:17651506
- slc12a1.L: (NF stage 39, RNA in situ) PMID:24733901; (NF stage 39, RNA in situ) PMID:19906860; 22 more
- slc12a3.L: (NF stage 39, RNA in situ) PMID:19906860; (NF stage 39, RNA in situ) PMID:29530879; 5 more
- slc15a2.L: (NF stage 35 and 36, RNA in situ) PMID:18492243
- slc19a2.S: (NF stage 35 and 36, RNA in situ) PMID:18492243
- slc1a1.L: (NF stage 35 and 36, RNA in situ) PMID:18492243
- slc20a1.L: (NF stage 25, RNA in situ) PMID:16531124; (NF stage 33 and 34, RNA in situ) PMID:16531124; 3 more
- slc25a10.L: (NF stage 35 and 36, RNA in situ) PMID:18492243
- slc26a1.L: (NF stage 39, RNA in situ) PMID:16574097
- slc26a11.L: (NF stage 35 and 36, RNA in situ) PMID:18492243
- slc26a6.2.L: (NF stage 35 and 36, RNA in situ) PMID:18492243
- slc2a11.2.L: (NF stage 35 and 36, RNA in situ) PMID:18492243
- slc2a3.L: (unspecified stage, RNA in situ) PMID:18492243
- slc30a1.L: (NF stage 28 to 40, RNA in situ) PMID:15223337
- slc31a1.L: (NF stage 32, RNA in situ) PMID:17620605
- slc3a1.L: (NF stage 35 and 36, RNA in situ) PMID:18492243
- slc3a2.L: (NF stage 29 and 30 to 40, RNA in situ) PMID:15923149
- slc43a2.L: (NF stage 37 and 38, RNA in situ) PMID:21069826
- slc4a11.L: (NF stage 37 and 38 to 40, RNA in situ) PMID:15223337; (NF stage 28 to 31, RNA in situ) PMID:15223337; 1 more
- slc4a4.L: (NF stage 33 and 34 to 35/36, RNA in situ) PMID:25446030; (NF stage 37 and 38, RNA in situ) PMID:21059920; 13 more
- slc5a1.2.L: (NF stage 33 and 34, RNA in situ) PMID:23793029; (NF stage 40 to 41, RNA in situ) PMID:30863317; 1 more
- slc5a1.2.S: (NF stage 37 and 38, RNA in situ) PMID:17521625; (NF stage 37 and 38, RNA in situ) PMID:22719994; 6 more
- slc5a11.L: (NF stage 35 and 36, RNA in situ) PMID:11902681; (NF stage 35 and 36, RNA in situ) PMID:17875669; 2 more
- slc5a2.L: (NF stage 33 and 34, RNA in situ) PMID:19793883; (NF stage 32, RNA in situ) PMID:19793883; 4 more
- slc5a8.L: (NF stage 35 and 36, RNA in situ) PMID:18492243; (NF stage 35 and 36, RNA in situ) PMID:12915320; 2 more
- slc5a9.L: (NF stage 45 to 47, RNA in situ) PMID:30682232; (NF stage 37 and 38, RNA in situ) PMID:15223337; 5 more
- slc6a14.2.L: (NF stage 31 to 33/34, RNA in situ) PMID:15223337; (NF stage 37 and 38, RNA in situ) PMID:15223337
- slc6a19.S: (NF stage 35 and 36, RNA in situ) PMID:18492243; (NF stage 29 and 30 to 35/36, RNA in situ) PMID:15223337
- slc7a13.S: (NF stage 35 and 36, RNA in situ) PMID:17875669; (NF stage 35 and 36, RNA in situ) PMID:18492243
- slc7a7.L: (NF stage 35 and 36, RNA in situ) PMID:18492243
- slc7a8.L (solute carrier family 7 member 8 L homeolog): (NF stage 33 and 34 to 35/36, RNA in situ) PMID:15223337; (NF stage 28, RNA in situ) PMID:15223337; 2 more
- slc8a1.S: (NF stage 35 and 36, RNA in situ) PMID:18492243
- smad3.L: (NF stage 32, RNA in situ) PMID:21515365
- smarca2.L: (NF stage 28 to 35/36, RNA in situ) PMID:14729263
- smarcad1.L: (NF stage 28 to 35/36, RNA in situ) PMID:14729263
- smarcal1.L: (NF stage 28 to 35/36, RNA in situ) PMID:14729263
- smo.L: (NF stage 33 and 34 to 35/36, RNA in situ) PMID:27320915
- smoc1.L: (NF stage 20 to 25, RNA in situ) PMID:19414592
- snai2.L: (NF stage 47, RNA in situ) PMID:8305705
- snd1.S: (NF stage 26 to 32, RNA in situ) PMID:28634230
- socs3.L: (NF stage 33 and 34, RNA in situ) PMID:25403746; (NF stage 24 to 33/34, RNA in situ) PMID:25403746
- sostdc1.S: (NF stage 35 and 36, RNA in situ) PMID:12900447
- spdl1.L: (NF stage 29 and 30, RNA in situ) PMID:15893974
- sqstm1.L (sequestosome 1 L homeolog): (NF stage 28, RNA in situ) PMID:26754771
- src.S: (NF stage 28, RNA in situ) PMID:19123139
- srcap.L: (NF stage 28 to 35/36, RNA in situ) PMID:14729263
- srebf2.L: (NF stage 35 and 36 to 37/38, RNA in situ) PMID:24155242
- ssbp2.L: (NF stage 32, RNA in situ) PMID:37794075; (NF stage 26, RNA in situ) PMID:37794075; 1 more
- ssr3.S: (NF stage 33 and 34, RNA in situ) PMID:15968585
- strap.L: (NF stage 26, RNA in situ) PMID:29781215
- sulf1.L: (NF stage 28 to 33/34, RNA in situ) PMID:19059363; (NF stage 33 and 34, RNA in situ) PMID:19059363
- tab3.L: (NF stage 35 and 36, RNA in situ) PMID:12403722
- tbc1d32.L: (NF stage 32 to 33/34, RNA in situ) PMID:37768732; (NF stage 35 and 36, RNA in situ) PMID:37768732; 2 more
- tbx2.L: (NF stage 32, RNA in situ) PMID:19414592; (NF stage 32, RNA in situ) PMID:21205791; 2 more
- tbx3.L: (NF stage 33 and 34, RNA in situ) PMID:24319661; (NF stage 37 and 38, RNA in situ) PMID:24319661; 2 more
- tcea1.L: (NF stage 32, RNA in situ) PMID:20308572
- tcf21.L: (NF stage 40 to 41, RNA in situ) PMID:15744669; (NF stage 33 and 34, RNA in situ) PMID:15744669; 3 more
- tcf3.L (transcription factor 3 L homeolog): (NF stage 35 and 36, RNA in situ) PMID:18687324
- tcf7.S: (NF stage 32, RNA in situ) PMID:12711535; (NF stage 32, RNA in situ) PMID:21896182; 1 more
- tek.L: (NF stage 32, RNA in situ) PMID:18093808
- tfap2a.L: (NF stage 32 to 39, RNA in situ) PMID:29674317
- tgif1.S (TGFB induced factor homeobox 1 S homeolog): (NF stage 24, RNA in situ) PMID:18816846; (NF stage 18, RNA in situ) PMID:18816846
- thbs1.L: (NF stage 40, RNA in situ) PMID:9566958
- tle1.S: (NF stage 32, RNA in situ) PMID:21089078
- tle5.S: (NF stage 22 to 32, RNA in situ) PMID:21089078
- tmem187.S: (NF stage 32, RNA in situ) PMID:12112470
- tmem69.L: (NF stage 35 and 36, RNA in situ) PMID:21069826
- tmem79.L (transmembrane protein 79 L homeolog): (NF stage 35 and 36, RNA in situ) PMID:32924931
- tnfaip1.L: (NF stage 35 and 36 to 37/38, RNA in situ) PMID:24155242; (NF stage 32, RNA in situ) PMID:24155242
- tp53.L (tumor protein p53 L homeolog): (NF stage 29 and 30, RNA in situ) PMID:9368757
- tprkb.L: (NF stage 40, RNA in situ) PMID:34619372; (NF stage 28, RNA in situ) PMID:34619372; 1 more
- traf4.L: (NF stage 29 and 30, RNA in situ) PMID:16278889; (NF stage 32, RNA in situ) PMID:19458200
- triobp.L: (NF stage 29 and 30, RNA in situ) PMID:20503379
- trpm7.L: (NF stage 35 and 36, RNA in situ) PMID:21145885
- tsc1.L: (NF stage 35 and 36, RNA in situ) PMID:24733901; (NF stage 37 and 38, RNA in situ) PMID:24733901
- tsc2.L: (NF stage 37 and 38, RNA in situ) PMID:24733901
- tshz1.S: (NF stage 26, RNA in situ) PMID:16916510; (NF stage 33 and 34, RNA in situ) PMID:16916510
- tspan1.L: (NF stage 33 and 34, RNA in situ) PMID:29158442
- tuba1cl.3.L: (NF stage 29 and 30, RNA in situ) PMID:15763213
- tubg1.L: (NF stage 65 to 66, RNA in situ) PMID:26234217
- tubz1.L: (NF stage 65 to 66, RNA in situ) PMID:26234217
- twsg1.S: (NF stage 33 and 34, RNA in situ) PMID:15005575
- twsg2.S: (NF stage 33 and 34, RNA in situ) PMID:15005575
- ube2d4.L (ubiquitin conjugating enzyme E2 D4 L homeolog): (NF stage 35 and 36, RNA in situ) PMID:18021256
- ubtf.L: (NF stage 33 and 34, RNA in situ) PMID:35041640; (NF stage 26, RNA in situ) PMID:35041640; 1 more
- usf2.S: (NF stage 25, RNA in situ) PMID:18585979; (NF stage 33 and 34, RNA in situ) PMID:18585979
- vangl2.L: (NF stage 35 and 36, RNA in situ) PMID:22028899
- vcan.L: (NF stage 41, RNA in situ) PMID:18956330; (NF stage 33 and 34, RNA in situ) PMID:18486123
- vegfa.L: (NF stage 33 and 34, RNA in situ) PMID:9286596; (NF stage 35 and 36, RNA in situ) PMID:10648245; 1 more
- vegfa.S (vascular endothelial growth factor A S homeolog): (NF stage 33 and 34, RNA in situ) PMID:17412318
- vim.L: (NF stage 33 and 34, RNA in situ) PMID:19097195; (NF stage 40, RNA in situ) PMID:20431116
- washc2c.L: (NF stage 35 and 36, RNA in situ) PMID:18094028
- wbp11.S: (NF stage 29 and 30, RNA in situ) PMID:25209246
- wdr54.L (WD repeat domain 54 L homeolog): (NF stage 28, RNA in situ) PMID:15977180
- wnt11.S: (NF stage 35 and 36, RNA in situ) PMID:22028899
- wnt4.L: (NF stage 33 and 34, RNA in situ) PMID:20805504; (NF stage 28, RNA in situ) PMID:1425335; 11 more
- wnt6.S (Wnt family member 6 S homeolog): (NF stage 42, RNA in situ) PMID:18224714; (NF stage 40 to 42, RNA in situ) PMID:18224714; 2 more
- wnt8a.L: (NF stage 35 and 36, RNA in situ) PMID:22028899
- wnt9a.L: (NF stage 25, RNA in situ) PMID:22028899; (NF stage 35 and 36, RNA in situ) PMID:22028899
- wt1.L: (NF stage 23 to 29/30, RNA in situ) PMID:8917094; (NF stage 35 and 36, RNA in situ) PMID:30578761; 1 more
- wt1.S: (NF stage 33 and 34, RNA in situ) PMID:16979153; (NF stage 33 and 34, RNA in situ) PMID:21205791; 18 more
- XB5850668.L: (NF stage 24 to 33/34, RNA in situ) PMID:25403746
- xbp1.L: (NF stage 35 and 36, RNA in situ) PMID:25398881; (NF stage 28, RNA in situ) PMID:33098302
- xxylt1.S: (NF stage 24 to 33/34, RNA in situ) PMID:25403746
- yes1.L: (NF stage 31, RNA in situ) PMID:19123139
- ywhab.L: (NF stage 40, RNA in situ) PMID:16607644
- zc3h15.L: (NF stage 32, RNA in situ) PMID:15676025
- zeb2.L: (NF stage 28, RNA in situ) PMID:18182442
- zfand6.S: (NF stage 32, RNA in situ) PMID:24623074
- zfp36.L: (NF stage 35 and 36, RNA in situ) PMID:23342169
- zfp36l1.L: (NF stage 28, RNA in situ) PMID:18418350; (NF stage 27 to 28, RNA in situ) PMID:18418350; 1 more
- zfp36l2.S (ZFP36 ring finger protein-like 2 S homeolog): (NF stage 28, RNA in situ) PMID:23342169; (NF stage 35 and 36, RNA in situ) PMID:23342169
- zfpm1.L: (NF stage 33 and 34 to 37/38, RNA in situ) PMID:10769228
